# sensitive to bleomycin (part 2 of 2)

Organism: Schizosaccharomyces pombe
Source: PomBase single-locus phenotype annotations

A phenotype observed in the vegetative growth phase of the life cycle in which cells show increased sensitivity to bleomycin. Cells stop growing (and may die) at a concentration of bleomycin that allows wild type cells to grow.

Genes whose perturbation gives this phenotype, continued:
- pik3: pik3delta (deletion, cell growth assay) PMID:25552606
- pin1: pin1delta (deletion, cell growth assay) PMID:25552606; pin1delta (deletion, cell growth assay) PMID:37787768
- pit1: pit1delta (deletion, cell growth assay) PMID:37787768
- pka1: pka1delta (deletion, cell growth assay) PMID:15821139
- pmc3: pmc3delta (deletion, cell growth assay) PMID:37787768
- pmk1: pmk1delta (deletion, cell growth assay) PMID:15821139; pmk1delta (deletion, cell growth assay) PMID:37787768
- pmp1: pmp1delta (deletion, cell growth assay) PMID:37787768
- pmt3: pmt3delta (deletion, cell growth assay) PMID:37787768
- pnk1: pnk1delta (deletion, cell growth assay) PMID:37787768; pnk1delta (deletion, Flow cytometry data) PMID:19197239
- pom1: pom1delta (deletion, cell growth assay) PMID:15821139
- pop1: pop1delta (deletion, cell growth assay) PMID:25552606
- ppc1: ppc1-537 (amino_acid_mutation, Not assayed or wild type, cell growth assay) PMID:23091701
- pph3: pph3delta (deletion, cell growth assay) PMID:37787768
- ppi1: ppi1delta (deletion, cell growth assay) PMID:34984977
- ppk11: ppk11delta (deletion, cell growth assay) PMID:15821139
- ppk15: ppk15delta (deletion, cell growth assay) PMID:15821139; ppk15delta (deletion, cell growth assay) PMID:37787768
- ppk18: ppk18delta (deletion, cell growth assay) PMID:15821139; ppk18delta (deletion, cell growth assay) PMID:37787768
- ppk3: ppk3delta (deletion, cell growth assay) PMID:15821139
- ppk30 (Ark1/Prk1 family protein kinase Ppk30): ppk30delta (deletion, cell growth assay) PMID:15821139
- ppk38: ppk38delta (deletion, cell growth assay) PMID:15821139
- ppk8: ppk8delta (deletion, cell growth assay) PMID:15821139
- ppk9: ppk9delta (deletion, cell growth assay) PMID:15821139
- ppm1 (leucine carboxyl methyltransferase Ppm1): ppm1delta (deletion, cell growth assay) PMID:37787768
- ppr4: ppr4delta (deletion, cell growth assay) PMID:34984977
- ppr6: ppr6delta (deletion, cell growth assay) PMID:37787768
- ppr7: ppr7delta (deletion, cell growth assay) PMID:37787768
- pre6: pre6delta (deletion, cell growth assay) PMID:37787768
- pre9: pre9delta (deletion, cell growth assay) PMID:37787768
- pro1 (gamma-glutamyl phosphate reductase Pro1): pro1delta (deletion, cell growth assay) PMID:37787768
- prw1: prw1delta (deletion, cell growth assay) PMID:12773392; prw1delta (deletion, cell growth assay) PMID:17450151
- prz1 (calcineurin-responsive transcription factor Prz1): prz1delta (deletion, cell growth assay) PMID:37787768
- psg1: psg1delta (deletion, cell growth assay) PMID:37787768
- psg2: psg2delta (deletion, cell growth assay) PMID:37787768
- pst2: pst2delta (deletion, cell growth assay) PMID:23173672; pst2delta (deletion, cell growth assay) PMID:12773392; pst2delta (deletion, cell growth assay) PMID:17450151
- ptc1: ptc1delta (deletion, cell growth assay) PMID:25552606; ptc1delta (deletion, cell growth assay) PMID:37787768
- pth4: pth4delta (deletion, cell growth assay) PMID:37787768
- ptl1: ptl1delta (deletion, cell growth assay) PMID:37787768
- ptp4: ptp4delta (deletion, cell growth assay) PMID:37787768
- pub1: pub1delta (deletion, cell growth assay) PMID:37787768
- puf1: puf1delta (deletion, cell growth assay) PMID:37787768
- pyp1: pyp1delta (deletion, cell growth assay) PMID:34984977
- rad1: rad1delta (deletion, cell growth assay) PMID:23173672; rad1delta (deletion, cell growth assay) PMID:37787768; rad1delta (deletion, competitive growth assay) PMID:30148840
- rad17: rad17delta (deletion, cell growth assay) PMID:37787768; rad17delta (deletion, competitive growth assay) PMID:30148840
- rad26: rad26delta (deletion, cell growth assay) PMID:37787768
- rad3: rad3delta (deletion, cell growth assay) PMID:37787768; rad3delta (deletion, cell growth assay) PMID:37200372; rad3delta (deletion, competitive growth assay) PMID:30148840; 2 more
- rad31: rad31delta (deletion, cell growth assay) PMID:37787768
- rad50: rad50delta (deletion, cell growth assay) PMID:37787768; rad50delta (deletion, cell growth assay) PMID:25269894
- rad51: rad51delta (deletion, cell growth assay) PMID:37787768; rad51-II3A (amino_acid_mutation, Not assayed or wild type, cell growth assay) PMID:28475874
- rad55: rad55delta (deletion, cell growth assay) PMID:23173672
- rad9: rad9delta (deletion, cell growth assay) PMID:23173672; rad9delta (deletion, cell growth assay) PMID:37787768; rad9delta (deletion, cell growth assay) PMID:23677513; 1 more
- raf1: raf1delta (deletion, cell growth assay) PMID:37787768
- rav1: rav1delta (deletion, cell growth assay) PMID:37787768
- rav2: rav2delta (deletion, cell growth assay) PMID:37787768
- rbd2: rbd2delta (deletion, cell growth assay) PMID:37787768
- rcd1: rcd1delta (deletion, cell growth assay) PMID:37787768
- rdl2: rdl2delta (deletion, cell growth assay) PMID:34984977
- rec10: rec10delta (deletion, cell growth assay) PMID:37787768
- rec15: rec15delta (deletion, cell growth assay) PMID:37787768
- red1: red1delta (deletion, cell growth assay) PMID:37787768
- red5: red5-2 (amino_acid_mutation, Not assayed or wild type, cell growth assay) PMID:23658229
- rep2: rep2delta (deletion, cell growth assay) PMID:23173672; rep2delta (deletion, cell growth assay) PMID:37787768
- res2: res2delta (deletion, cell growth assay) PMID:37787768
- rex1: rex1delta (deletion, cell growth assay) PMID:37787768
- rex4: rex4delta (deletion, cell growth assay) PMID:37787768
- rga4: rga4delta (deletion, cell growth assay) PMID:37787768
- rga7: rga7delta (deletion, cell growth assay) PMID:37787768
- rgp1: rgp1delta (deletion, cell growth assay) PMID:37787768
- rhp41: rhp41delta (deletion, cell growth assay) PMID:37787768
- ric1: ric1delta (deletion, cell growth assay) PMID:37787768
- rik1: rik1delta (deletion, cell growth assay) PMID:37787768
- rlc1: rlc1delta (deletion, cell growth assay) PMID:37787768
- rlp1 (RecA family ATPase Rlp1): rlp1delta (deletion, cell growth assay) PMID:37787768
- rmt2: rmt2delta (deletion, cell growth assay) PMID:37787768
- rnc1: rnc1delta (deletion, cell growth assay) PMID:37787768
- rng10: rng10delta (deletion, cell growth assay) PMID:27168121
- rod1 (arrestin/PY protein 1): rod1delta (deletion, cell growth assay) PMID:37787768
- rog1: rog1delta (deletion, cell growth assay) PMID:37787768
- rok1: rok1delta (deletion, cell growth assay) PMID:37787768
- rpl1001: rpl1001delta (deletion, cell growth assay) PMID:37787768
- rpl1201: rpl1201delta (deletion, cell growth assay) PMID:37787768
- rpl2702: rpl2702delta (deletion, cell growth assay) PMID:37787768
- rpl35A02: rpl35A02delta (deletion, cell growth assay) PMID:37787768
- rpl3801: rpl3801delta (deletion, cell growth assay) PMID:37787768
- rpl4301: rpl4301delta (deletion, cell growth assay) PMID:37787768
- rpm2: rpm2delta (deletion, cell growth assay) PMID:37787768
- rpn10: rpn10delta (deletion, cell growth assay) PMID:37787768
- rpp103: rpp103delta (deletion, cell growth assay) PMID:37787768
- rpp202: rpp202delta (deletion, cell growth assay) PMID:37787768
- rps002: rps002delta (deletion, cell growth assay) PMID:37787768
- rps2401: rps2401delta (deletion, cell growth assay) PMID:23173672
- rps2802: rps2802delta (deletion, cell growth assay) PMID:37787768
- rqh1: rad12-502 (amino_acid_mutation, Not assayed or wild type, cell growth assay) PMID:32541066; rqh1-K547A (amino_acid_mutation, Not assayed or wild type, cell growth assay) PMID:32541066; rqh1-R563STOP (partial_amino_acid_deletion, Not assayed or wild type, cell growth assay) PMID:32541066; 6 more
- rrp6: rrp6delta (deletion, cell growth assay) PMID:17450151
- rsp1: rsp1delta (deletion, cell growth assay) PMID:37787768
- rsv1: rsv1delta (deletion, cell growth assay) PMID:37787768
- rxt2: rxt2delta (deletion, cell growth assay) PMID:37787768
- sal3: sal3delta (deletion, cell growth assay) PMID:37787768
- san1: san1delta (deletion, cell growth assay) PMID:37787768
- sbh1: sbh1delta (deletion, cell growth assay) PMID:37787768
- scd1: scd1delta (deletion, cell growth assay) PMID:23173672
- scd2: scd2delta (deletion, cell growth assay) PMID:37787768
- scs7: scs7delta (deletion, cell growth assay) PMID:37787768
- sde2 (splicing regulator Sde2): sde2delta (deletion, cell growth assay) PMID:21333630
- sea2: sea2delta (deletion, cell growth assay) PMID:37787768
- sec28: sec28delta (deletion, cell growth assay) PMID:37787768
- sec65: sec65delta (deletion, cell growth assay) PMID:23173672
- sec67 (translocation subcomplex subunit Sec72): sec67delta (deletion, cell growth assay) PMID:37787768
- sec72: sec72delta (deletion, cell growth assay) PMID:37787768
- sen1: sen1delta (deletion, cell growth assay) PMID:23173672; sen1delta (deletion, cell growth assay) PMID:37787768
- ser1: ser1delta (deletion, cell growth assay) PMID:25552606
- set1: set1delta (deletion, cell growth assay) PMID:23173672
- set2 (histone lysine H3-K36 methyltransferase Set2): set2delta (deletion, cell growth assay) PMID:17450151
- set3: set3delta (deletion, cell growth assay) PMID:23173672
- set9: set9delta (deletion, cell growth assay) PMID:37787768
- sfr1: sfr1delta (deletion, cell growth assay) PMID:37787768
- sft1: sft1delta (deletion, cell growth assay) PMID:37787768
- sgo1: sgo1delta (deletion, cell growth assay) PMID:37787768
- shd1: shd1delta (deletion, cell growth assay) PMID:34984977
- shf1: shf1delta (deletion, cell growth assay) PMID:38718864
- shk2: shk2delta (deletion, cell growth assay) PMID:15821139
- sif2: sif2delta (deletion, cell growth assay) PMID:37787768
- sil1: sil1delta (deletion, cell growth assay) PMID:37787768
- siw14: siw14delta (deletion, cell growth assay) PMID:37787768
- ski2: ski2delta (deletion, cell growth assay) PMID:37787768
- sls1: sls1delta (deletion, cell growth assay) PMID:37787768
- smp4: smp4delta (deletion, cell growth assay) PMID:37787768
- spa1: spa1delta (deletion, cell growth assay) PMID:37787768
- spc19: spc19delta (deletion, cell growth assay) PMID:37787768
- spc2 (signal peptidase subunit Spc2): spc2delta (deletion, cell growth assay) PMID:37787768
- spk1: spk1delta (deletion, cell growth assay) PMID:15821139
- spn2: spn2delta (deletion, cell growth assay) PMID:37787768
- spn4 (septin Spn4): spn4delta (deletion, cell growth assay) PMID:37787768
- spo4: spo4delta (deletion, cell growth assay) PMID:15821139
- spo5: spo5delta (deletion, cell growth assay) PMID:23173672
- spo9: spo9delta (deletion, cell growth assay) PMID:37787768
- SPOM_SPAC11D3.14C: oxp2delta (deletion, cell growth assay) PMID:37787768
- SPOM_SPAC16A10.03C: SPAC16A10.03cdelta (deletion, cell growth assay) PMID:37787768
- SPOM_SPAC1F12.10C: SPAC1F12.10cdelta (deletion, cell growth assay) PMID:37787768
- SPOM_SPAC227.17C: rea1delta (deletion, cell growth assay) PMID:37787768
- SPOM_SPAC22G7.03: SPAC22G7.03delta (deletion, cell growth assay) PMID:37787768
- SPOM_SPAC27E2.03C: ola1delta (deletion, cell growth assay) PMID:37787768
- SPOM_SPAC27E2.11C: SPAC27E2.11cdelta (deletion, cell growth assay) PMID:37787768
- SPOM_SPAC29B12.11C: SPAC29B12.11cdelta (deletion, cell growth assay) PMID:37787768
- SPOM_SPAC2H10.01: SPAC2H10.01delta (deletion, cell growth assay) PMID:37787768
- SPOM_SPAC4H3.03C: SPAC4H3.03cdelta (deletion, cell growth assay) PMID:37787768
- SPOM_SPAC4H3.16: SPAC4H3.16delta (deletion, cell growth assay) PMID:37787768
- SPOM_SPAC5D6.04: SPAC5D6.04delta (deletion, cell growth assay) PMID:37787768
- SPOM_SPAC607.02C: SPAC607.02cdelta (deletion, cell growth assay) PMID:25552606
- SPOM_SPAC694.02: SPAC694.02delta (deletion, cell growth assay) PMID:37787768
- SPOM_SPAC869.04: SPAC869.04delta (deletion, cell growth assay) PMID:37787768
- SPOM_SPAC926.06C: SPAC926.06cdelta (deletion, cell growth assay) PMID:37787768
- SPOM_SPAC9G1.07: SPAC9G1.07delta (deletion, cell growth assay) PMID:37787768
- SPOM_SPACUNK4.20 (uncharacterized protein): SPACUNK4.20delta (deletion, cell growth assay) PMID:37787768
- SPOM_SPBC1604.03C: SPBC1604.03cdelta (deletion, cell growth assay) PMID:37787768
- SPOM_SPBC1604.12: SPBC1604.12delta (deletion, cell growth assay) PMID:37787768
- SPOM_SPBC16H5.12C: SPBC16H5.12cdelta (deletion, cell growth assay) PMID:37787768
- SPOM_SPBC18E5.08: SPBC18E5.08delta (deletion, cell growth assay) PMID:37787768
- SPOM_SPBC18E5.14C: SPBC18E5.14cdelta (deletion, cell growth assay) PMID:37787768
- SPOM_SPBC19G7.18C: mrx17delta (deletion, cell growth assay) PMID:37787768
- SPOM_SPBC23G7.10C: SPBC23G7.10cdelta (deletion, cell growth assay) PMID:37787768
- SPOM_SPBC23G7.13C: SPBC23G7.13cdelta (deletion, cell growth assay) PMID:37787768
- SPOM_SPBC25B2.08: SPBC25B2.08delta (deletion, cell growth assay) PMID:37787768
- SPOM_SPBC25B2.10: cru1delta (deletion, cell growth assay) PMID:37787768
- SPOM_SPBC2A9.02: SPBC2A9.02delta (deletion, cell growth assay) PMID:23173672
- SPOM_SPBC2A9.03: SPBC2A9.03delta (deletion, cell growth assay) PMID:37787768
- SPOM_SPBC32H8.15: SPBC32H8.15delta (deletion, cell growth assay) PMID:37787768
- SPOM_SPBC365.16: SPBC365.16delta (deletion, cell growth assay) PMID:37787768
- SPOM_SPBC56F2.05C: SPBC56F2.05cdelta (deletion, cell growth assay) PMID:37787768
- SPOM_SPBC713.09: SPBC713.09delta (deletion, cell growth assay) PMID:37787768
- SPOM_SPBPB2B2.14C: SPBPB2B2.14cdelta (deletion, cell growth assay) PMID:37787768
- SPOM_SPBPB2B2.19C: SPBPB2B2.19cdelta (deletion, cell growth assay) PMID:37787768
- SPOM_SPBPB7E8.01: SPBPB7E8.01delta (deletion, cell growth assay) PMID:37787768
- SPOM_SPCC126.12: SPCC126.12delta (deletion, cell growth assay) PMID:34984977
- SPOM_SPCC1450.12: SPCC1450.12delta (deletion, cell growth assay) PMID:37787768
- SPOM_SPCC1494.08C: SPCC1494.08cdelta (deletion, cell growth assay) PMID:37787768
- SPOM_SPCC18.02: SPCC18.02delta (deletion, cell growth assay) PMID:37787768
- SPOM_SPCC417.03 (uncharacterized protein): SPCC417.03delta (deletion, cell growth assay) PMID:37787768
- SPOM_SPCC594.04C (steroid oxidoreductase superfamily protein): SPCC594.04cdelta (deletion, cell growth assay) PMID:37787768
- SPOM_SPCC825.01 (ATP-binding cassette protein): SPCC825.01delta (deletion, cell growth assay) PMID:37787768
- SPOM_SPNCRNA.1234: SPNCRNA.1234delta (deletion, cell growth assay) PMID:34984977
- SPOM_SPNCRNA.1559: SPNCRNA.1559+ (wild_type, Overexpression, cell growth assay) PMID:34984977
- SPOM_SPNCRNA.188: SPNCRNA.188+ (wild_type, Overexpression, cell growth assay) PMID:34984977
- SPOM_SPNCRNA.189: SPNCRNA.189delta (deletion, cell growth assay) PMID:34984977
- SPOM_SPNCRNA.399: SPNCRNA.399+ (wild_type, Overexpression, cell growth assay) PMID:34984977
- SPOM_SPNCRNA.720: SPNCRNA.720+ (wild_type, Overexpression, cell growth assay) PMID:34984977
- SPOM_SPNCRNA.784: SPNCRNA.784+ (wild_type, Overexpression, cell growth assay) PMID:34984977
- SPOM_SPNCRNA.819: SPNCRNA.819+ (wild_type, Overexpression, cell growth assay) PMID:34984977
- SPOM_SPNCRNA.900: SPNCRNA.900+ (wild_type, Overexpression, cell growth assay) PMID:34984977
- SPOM_SPNCRNA.941: SPNCRNA.236delta145-922 (partial_nucleotide_deletion, cell growth assay) PMID:34984977
- srb11: srb11delta (deletion, cell growth assay) PMID:37787768
- sre2: sre2delta (deletion, cell growth assay) PMID:37787768
- srk1: srk1delta (deletion, cell growth assay) PMID:15821139
- srp40: srp40delta (deletion, cell growth assay) PMID:37787768
- srs2: srs2delta (deletion, cell growth assay) PMID:23173672; srs2delta (deletion, cell growth assay) PMID:37787768
- ssb1: ssb1-19 (amino_acid_mutation, Not assayed or wild type, cell growth assay) PMID:37200372; ssb1-1 (amino_acid_mutation, Not assayed or wild type, cell growth assay) PMID:37200372; ssb1-10 (amino_acid_mutation, Not assayed or wild type, cell growth assay) PMID:37200372; 1 more
- ssn6 (transcriptional corepressor Ssn6): ssn6delta (deletion, cell growth assay) PMID:37787768
- sst2: sst2delta (deletion, cell growth assay) PMID:37787768; sst2delta (deletion, cell growth assay) PMID:26412298
- sst4: sst4delta (deletion, cell growth assay) PMID:37787768
- sst6: sst6delta (deletion, cell growth assay) PMID:37787768
- sti1: sti1delta (deletion, cell growth assay) PMID:37787768
- sty1: sty1delta (deletion, cell growth assay) PMID:15821139; sty1delta (deletion, cell growth assay) PMID:8557102
- sur2: sur2delta (deletion, cell growth assay) PMID:37787768
- svf1: svf1delta (deletion, cell growth assay) PMID:37787768
- swi1: swi1delta (deletion, cell growth assay) PMID:22095079
- sws1: sws1delta (deletion, cell growth assay) PMID:37787768
- tah18: tah18delta (deletion, cell growth assay) PMID:37787768
- tcg1 (single-stranded telomeric-binding protein Tgc1): tcg1delta (deletion, cell growth assay) PMID:23173672
- tco89: tco89delta (deletion, cell growth assay) PMID:23173672; tco89delta (deletion, cell growth assay) PMID:37787768
- tdh1: tdh1delta (deletion, cell growth assay) PMID:37787768
- tdp1: tdp1delta (deletion, Flow cytometry data) PMID:19197239
- tea1: tea1delta (deletion, cell growth assay) PMID:37787768
- tea2: tea2delta (deletion, cell growth assay) PMID:37787768
- tea3: tea3delta (deletion, cell growth assay) PMID:37787768
- tea4: tea4delta (deletion, cell growth assay) PMID:37787768
- tef101: tef101delta (deletion, cell growth assay) PMID:37787768
- tel2 (TTT co-chaperone complex LRR repeat subunit Tel2): tel2-C307Y (amino_acid_mutation, Not assayed or wild type, cell growth assay) PMID:31332096
- tfs1: tfs1delta (deletion, cell growth assay) PMID:34984977
- thi201: thi201delta (deletion, cell growth assay) PMID:37787768
- thi7: thi7delta (deletion, cell growth assay) PMID:25552606
- tho5: tho5delta (deletion, cell growth assay) PMID:37787768
- tif308: tif308delta (deletion, cell growth assay) PMID:34984977
- tif310: tif310delta (deletion, cell growth assay) PMID:34984977
- tip1: tip1delta (deletion, cell growth assay) PMID:37787768
- tip41: tip41delta (deletion, cell growth assay) PMID:25552606
- toe1: toe1delta (deletion, cell growth assay) PMID:37787768
- toe3: toe3delta (deletion, cell growth assay) PMID:37787768
- tor1: tor1delta (deletion, cell growth assay) PMID:37787768
- tos4: tos4delta (deletion, cell growth assay) PMID:37787768
- trk1: trk1delta (deletion, cell growth assay) PMID:23173672; trk1delta (deletion, cell growth assay) PMID:16164595
- trk2: trk2delta (deletion, cell growth assay) PMID:37787768; trk2delta (deletion, cell growth assay) PMID:16164595
- trm734 (protein Trm734): trm734delta (deletion, cell growth assay) PMID:37787768
- trm82: trm82delta (deletion, cell growth assay) PMID:37787768
- trt1: trt1delta (deletion, cell growth assay) PMID:37787768
- trx1: trx1delta (deletion, cell growth assay) PMID:37787768
- tsp0: tsp0delta (deletion, cell growth assay) PMID:37787768
- tup11 (transcriptional corepressor Tup11): tup11delta (deletion, cell growth assay) PMID:37787768
- tup12 (transcriptional corepressor Tup12): tup12delta (deletion, cell growth assay) PMID:37787768
- uba42: uba42delta (deletion, cell growth assay) PMID:37787768
- ubp14: ubp14delta (deletion, cell growth assay) PMID:37787768
- uge1: uge1delta (deletion, cell growth assay) PMID:37787768
- ulp1: ulp1delta (deletion, cell growth assay) PMID:38917328
- ulp2: ulp2delta (deletion, cell growth assay) PMID:23173672
- upf2: upf2delta (deletion, cell growth assay) PMID:37787768
- upf3: upf3delta (deletion, cell growth assay) PMID:37787768
- ure2: ure2delta (deletion, cell growth assay) PMID:37787768
- uri1: uri1delta (deletion, cell growth assay) PMID:37787768
- usp102: usp102delta (deletion, cell growth assay) PMID:37787768
- uvi15 (tail anchored plasma membrane protein Uvi15): uvi15delta (deletion, cell growth assay) PMID:34984977
- vba2: vba2delta (deletion, cell growth assay) PMID:37787768
- vid21: vid21+ (wild_type, Knockdown, cell growth assay) PMID:30992049
- vip1: vip1delta (deletion, cell growth assay) PMID:37787768
- vma21: vma21delta (deletion, cell growth assay) PMID:25552606
- vps11: vps11delta (deletion, cell growth assay) PMID:37787768
- vps15: vps15delta (deletion, cell growth assay) PMID:15821139; vps15delta (deletion, cell growth assay) PMID:25552606
- vps17: vps17delta (deletion, cell growth assay) PMID:37787768
- vps25: vps25delta (deletion, cell growth assay) PMID:37787768
- vps26: vps26delta (deletion, cell growth assay) PMID:23173672; vps26delta (deletion, cell growth assay) PMID:37787768
- vps28: vps28delta (deletion, cell growth assay) PMID:37787768
- vps29: vps29delta (deletion, cell growth assay) PMID:37787768
- vps3: vps3delta (deletion, cell growth assay) PMID:37787768
- vps36: vps36delta (deletion, cell growth assay) PMID:37787768
- vps4: vps4delta (deletion, cell growth assay) PMID:37787768
- vps71 (Swr1 complex histone chaperone module subunit Vps71): vps71delta (deletion, cell growth assay) PMID:37787768
- vps8: vps8delta (deletion, cell growth assay) PMID:37787768
- vtc4: vtc4delta (deletion, cell growth assay) PMID:37787768
- wdr44: wdr44delta (deletion, cell growth assay) PMID:37787768
- wdr7: wdr7delta (deletion, cell growth assay) PMID:37787768
- wee1: wee1delta (deletion, cell growth assay) PMID:15821139
- whi2: whi2delta (deletion, cell growth assay) PMID:37787768
- wis1: wis1delta (deletion, cell growth assay) PMID:34984977; wis1delta (deletion, cell growth assay) PMID:15821139; wis1delta (deletion, cell growth assay) PMID:37787768; 1 more
- wis4: wis4delta (deletion, cell growth assay) PMID:15821139
- wsp1: wsp1delta (deletion, cell growth assay) PMID:37787768
- ymr1: ymr1delta (deletion, cell growth assay) PMID:37787768
- ypa1: ypa1delta (deletion, cell growth assay) PMID:37787768
- yps1 (yapsin Yps1): yps1delta (deletion, cell growth assay) PMID:37787768
- ypt7: ypt7delta (deletion, cell growth assay) PMID:37787768
- yta12: yta12delta (deletion, cell growth assay) PMID:37787768
- zip2: zip2delta (deletion, cell growth assay) PMID:37787768

Identifier: FYPO:0000095
Synonyms: hypersensitive to bleomycin; sensitive to bleomycin during vegetative growth
Parent terms: is a increased sensitivity to chemical during vegetative growth
